dol-P-Man:Man(6)GlcNAc(2)-PP-Dol alpha-1,2-mannosyltransferase activity
Arabidopsis thaliana, Gene Ontology annotations

Catalysis of the reaction: an alpha-D-Man-(1->2)-alpha-D-Man-(1->2)-alpha-D-Man-(1->3)-[alpha-D-Man-(1->3)-alpha-D-Man-(1->6)]-beta-D-Man-(1->4)-beta-D-GlcNAc-(1->4)-alpha-D-GlcNAc-diphospho-di-trans,poly-cis-dolichol + a di-trans,poly-cis-dolichyl beta-D-mannosyl phosphate = an alpha-D-Man-(1->2)-alpha-D-Man-(1->2)-alpha-D-Man-(1->3)-[alpha-D-Man-(1->2)-alpha-D-Man-(1->3)-alpha-D-Man-(1->6)]-beta-D-Man-(1->4)-beta-D-GlcNAc-(1->4)-alpha-D-GlcNAc-diphospho-di-trans,poly-cis-dolichol + a di-trans,poly-cis-dolichyl phosphate + H+.

Identifier: GO:0052926
Parent terms: is a alpha-1,2-mannosyltransferase activity; is a GlcNAc(2)-PP-Dol mannosyltransferase activity
Aspect: molecular function
Evidence codes: EXP inferred from experiment; IEA electronic annotation

Genes annotated directly (1):
- EBS3 (Alg9-like mannosyltransferase family): enables, EXP PMID:20023196; IEA
